Organism: Homo sapiens
Source: ChEA3 tissue library, pancreas
Content: genes co-expressed with the factor in samples of this tissue

Co-expressed genes (300):
ZNF283, ZNF440, ZNF7, ZNF814, ZNF587, ZNF850, ZNF419, ZNF101, SCAND2P, ZNF347, ZNF169, ZNF713, GABPB2, ZNF765, ZNF829, RP11-252A24.2, WDR73, LRRC57, SLC60A2, STAG3L2, ZNF557, RAD51D, ZNF611, N4BP2L2, NRDE2,
RP3-449O17.1, ZBTB8A, ZNF500, CCDC150, ZNF8, GUSBP2, ZNF665, ELMOD3, ING5, TRUB2, ZNF789, SFXN2, ZNF383, ABHD1, STAG3L3, GK5, ZNF551, FAM227A, PCBD2, SMYD4, CEP89, ZNF785, XRCC2, RP11-229P13.2, ZNF233,
METTL2B, NOL9, RILPL1, SLC26A8, DFFB, KCNJ14, POLR2J3, USHBP1, RDH13, ZNF345, C5AR2, TSLIG3C, COX19, ZNF527, SPDYE3, CLN3, TIMM23B, TSEN2, ENOSF1, C2orf92, MYO18A, METTL8, HINFP, TAF8, ANKS3,
TMEM266, POLR2J2, AL354822.1, AP4S1, OSGEP, PMS2CL, CCDC200, SPDYE10, SLC35E3, DNASE1, KCNK6, FCAR, TYW5, BORCS8, ODF2L, MMS22L, ZNF321P, MROH7, ZNF556, ARL17B, TRIM73, FBXO22, NMNAT1, GTF2IRD2, LA16C-431H6.6,
C3orf62, CCDC142, RPP14, DHODH, SLC9A4, ZNF793, TSPAN10, CROCCP3, ZC3H8, TBC1D8B, AC017081.1, AC017081.3, OPA3, IGHVII-30-43, CCDC157, MPV17L, INPP5B, SDHAP1, CFLAR, SLC71A3P, ZNF432, TMEM120B, SCAI, LRIG2, KCNMB3,
ZNF26, ZNF121, KIAA1328, ZNF70, ZBTB3, CATSPER2, TRIM52, XPNPEP3, ADAMTSL3, NOPCHAP1, LINC02210, NPHP3, EFCAB6, ZNF891, BDH1, COQ4, ZNF714, EMC3-AS1, ZNF37BP, RIF1, HCAR1, SEPTIN7P2, PDE4C, INTU, RPAP2,
MSH5, FBXL2, SPN, CASP16P, SLC25A16, CROCCP2, SETD4, ZNF808, BCAS4, WDR97, RP11-1264N5.1, SPDYE16, DNAAF1, ZNF529, MRI1, MYCBPAP, ZNF526, TRPV1, AF111168.1, TMEM116, CCDC57, SLC2A11, ZNF274, AFG3L1P, SFT2D2,
SPDYE5, OR7D2, MORN1, PMS2P3, EFCAB11, LASP1NB, LY6G5B, BLOC1S6, ANKRD36B, ZNF841, NFATC2IP, NBPF9, RRN3P3, HERC2P9, SRGAP1, XKR9, SLC35A3, PIGL, FBXO15, DDX19A, NUBPL, DIS3L2, POLR2J4, SPDYE1, ZSCAN30,
FBXW12, PROSER3, CFAP74, SLC30A4, CENATAC, SPATA33, PCDHGA8, RP11-111M22.2, GATD1, ASB3, FAAP24, CHST12, CARS2, ZNF224, RP11-333E13.4, ZNF431, CARD14, NANOG, AC005086.2, ZNF875, NFKBID, YIPF4, ZNF587B, AC007000.10, ADGRD2,
NUTM2G, MIPOL1, AL354828.2, PANK2, CYP27C1, MAPKAPK5, ZNF506, CCDC169, ZNF567, ABCB9, TEN1-CDK3, RP11-454F8.2, ZNF133, ASTN2, SPACA6, RP11-583F2.1, KPNA5, ZNF234, AC009060.1, AGO3, TMEM52B, ZNF385C, POLR1G, YWHAQP5, FAM228B,
BAZ2B, JRK, PHKG2, CATSPERG, IRF3, NSUN5P1, STAG3L1, AC156455.2, RP11-124L9.1, ZNF791, DDX55, CACNG8, CCDC144BP, ZNF620, EXOSC6, CTC-281F24.3, FBXL18, ESCO1, C8orf44, RPSAP36, CFAP97D1, MRPS17P1, SLFN12L, EGFL8, IL12RB1,
DUXAP9, ZNF701, SIM2, TCF23, MORN3, KLHDC4, ZNF250, ANKRD36, CTD-2521M24.4, ATAD5, ZNF225, ZBTB8B, TMEM212, TMEM106A, AP000347.2, RSKR, DZANK1, ZNF674, AP002962.1, CLNK, AC026248.1, RNF207, CEACAM22P, GEMIN6, AC024560.3

Transcription factor: ZNF544 (zinc finger protein 544)
